Factor: RXRB (retinoid X receptor beta) (part 1 of 3)
Species: Homo sapiens
Database: GTRD 20.06
Method: at least one ChIP-seq meta-cluster of the factor in the promoter, -1000 to +100 bp from the transcription start site

Bound genes (9112):
ENSG00000253428, ZNF697, SLC49A4, SDHAF3, PPP2CB, SNU13, DHX33, PICK1, LINC03064, SS18L1, IL5, ENSG00000213160, CKS2, FTL, EIF4G3, ABHD5, RN7SL621P, RN7SL850P, CCDC24, CCNL2, ALDH1B1, NDUFV3, H2AC21, ATP6V1G1, NAE1,
LINC02889, CABIN1, SCARNA16, CT70, MED16, RAB33B, S100A11, SLC51B, PHF7, TRIM74, CASC2, THSD4, ZNF512B, ADAP2, ACSM1, ZNF230, WASHC4, ENSG00000226747, PITX1, MTNAP1, JAK3, LTBP3, ETV3, TOP3B, AFF1,
ENSG00000220412, TUBB2B, PARP12, CIBAR1-DT, IQGAP2, GTPBP2, FYTTD1, BRD9P1, GPR108, ZBTB4, RAMAC, SLC8A2, AMD1, TSC22D2, SCAMP4, APLF, ASCC2, ABHD17C, EFTUD2, NKAPP1, NMNAT1, PIF1, CYRIB, CPTP, COPS8,
FAM162A, PRKCZ, AC243585.2, RNF215, MAP3K10, ZNF83, MCM8-AS1, RPL26L1, FAABTP, LINC00528, YOD1, UEVLD, RNF166, NTAQ1, TTC14-DT, PYGB, ACOT2, ZBTB45, HSF2BP, LIG4, SMG7-AS1, NKAP, ENKUR, RPS10-NUDT3, GPT2,
ENSG00000229167, TRIM69, COQ8B, SLC17A5, RN7SL832P, CBR4, DNAJC1, AC084871.1, LINC01271, ENSG00000258325, ABITRAM, ASTE1, COMT, ENSG00000229143, C8orf33, MYORG, ENSG00000236347, SPG21, UBAC2, ITGA9-AS1, SLC25A35, GPN1, ANKAR, GALNT17, MAFK,
NUP43, RBM10, CHTOP, NRP1, AC018761.2, PNRC1-DT, PBDC1, ENSG00000278952, EIF3A, ZNF71, CBY1, LOC124900476, THAP4, DDIT3, AL355001.2, ENSG00000279744, COG2, CDKN2AIP, SKP1, TRA2A, ENSG00000229922, PCM1, KCNE3, TMEM232, SPRYD4,
CHEK1, PBX1-AS1, ACE2, S1PR4, C18orf32, FLT3LG, QKI, PAGR1, GPHRA, EEF2, NOM1, TUFM, BTBD19, C9, METTL21A, FST, SERPINA6, SPINDOC, GAREM1, ENSG00000233255, MRPS24, MRPL2, DCDC1, PBK, COG8,
ENSG00000272162, GTPBP3, CYP21A2, IKZF3, ODAD4, ENSG00000261864, RUBCN, PLCD3, AC026691.1, TRIP13, CA5A, ENSG00000280331, HMOX2, DHX8, ENSG00000245910, POM121C, SACS, SQLE, MID1IP1, IDH1-AS1, ENO3, EPCIP-AS1, PIK3C2B, ENSG00000203761, SIAH2,
CCL15, TMEM161B, USP43, EIF3F, FCHO1, snoZ196, ENSG00000258404, LINC02980, ANP32E, NOTO, CXCL17, MASP1, RNU2-2, RRM1, DCBLD1, GRN, KDM1A, ABCA2, CENPK, ATP1A1-AS1, CAMK2B, ATG10, BCRP2, PGAM1, PSME1,
DRC4, SIAE, APPL2, CWC27, C5orf47, SGPL1, RNVU1-31, TRNAU1AP, VMO1, AC073655.1, CRYZ, CAP2, ENSG00000229931, LOC100421387, FZD1, THBS4, ENSG00000197670, MED8, SEPTIN10, SLC4A7, AP003031.1, METTL2B, IQGAP1, ARGLU1, TRABD-AS1,
ILK, TOMM20, FBXO32, GINS4, LINC00933, GOLGA5, SP7, AC073896.4, BCAN-AS2, ENSG00000271099, MISP3, ENSG00000272894, SNORD84, ZNF331, NIPAL3, POLR3G, ENSG00000236053, MIR5696, BBS4, C1orf56, SFXN5, SERPINB9, ENSG00000258101, Z97192.1, LINC03011,
CYB5A, RSF1, ENSG00000259215, MCCC1, DNAL1, TUBGCP6, CEBPA-DT, ZNF778, NXPH1, H2BC8, AHNAK, CDC42SE1, KLHL24, SNORD32A, AL157400.3, MYL6B-AS1, SDCBP2, ABCC6P2, LOC100130587, PELO-AS1, NCAPD2, LOC101927344, ART5, FOXA2, MAD2L1BP,
DTX4, MTFR1L, KCNQ2, ENSG00000228293, PACSIN3, AL139412.1, COASY, TJP2, GLIPR1L1, LINC02015, FLVCR2, ENSG00000280186, SRSF11, PPP3R1, PIGBOS1, EIF5A, RPL10, DNAJB12, DANCR, CLOCK, ZDHHC4, ARHGAP29, RAB42, MRAS, GORASP2,
IL4R, ACADSB, ZNF783, SMPDL3A, TRAM1, MIR3923, ZNF668, AC007601.2, NUB1, ENSG00000144785, MTCL2, SLC25A37, ENSG00000186854, PLOD3, AUP1, DVL2, ZNF549, YAP1, MTUS1, HS2ST1, GPX4, C3orf52, DAPK2, OSGIN1, SNX5,
KREMEN1, RFT1, CWF19L2, BANF1, LZTR1, MEP1A, CASD1, NF1, LINC02709, NOSIP, TEX30, PANK1-AS1, MRPL20-AS1, PRRT1, PRRC2C, AF111169.2, AC018521.6, MAPK14, PLCH1, FSD1L, AC145285.3, STAG1, TPK1, GPD1, SLC51A,
KLF13, ZNF69, AL021878.2, TRAF7, CD276, NAA40, RN7SL181P, SSU72-AS1, RNF13, ENSG00000260702, PAWR, MBLAC2, ZNF148, ATG16L1, BCL7B, TSLIG2, TFIP11, FYRD1, ENSG00000233396, CTDSP1, SLC38A4-AS1, NCBP2-AS1, ADD3, ENSG00000214900, SPOCK2,
AC073957.1, HSD17B7, TUT7, DHRS4, UBR5, PA2G4, SLC31A2, PTK7, ZNF839, ARPP19, DNPEP, TSPAN10, CLN8-AS1, PHLPP1, ENSG00000264443, CRIM1, NUDT1, CYP4F36P, AC016876.3, RPS2P46, ENSG00000227540, LOC388282, LRCH1, PLEKHA7, RPS6P17,
MIR4515, VIP, HECW2-AS1, DSEL-AS1, RSPO2, BMS1P4, DENR, AC010976.1, AL513314.1, ZKSCAN4, LINC01820, SLC38A9, PSTK, IARS1, GMDS, RPGRIP1, RPL27, NIPSNAP1, NPC1L1, APOA5, MIS18BP1, TXNRD2, LAD1, F12, AC133552.5,
ENSG00000176124, ENSG00000225138, METTL3, FBLL1, AC117394.2, MTA1, PPP1R7, CCR10, AJUBA, SCAF1, SYBU, FCHO2, MKRN2, CTDP1, INPP5A, BIRC5, BAIAP2, ARMH3, PART1, STAT6, MDM2, STMN3, MOCOS, ENSG00000257489, TEAD1,
SKP2, BUD13, SHF, LINC01607, ENSG00000174840, ICAM1, GBA1LP, WWOX-AS2, PPT2, SLC25A33, LOC100132857, PRAP1, AL137802.2, ENSG00000279430, IFT140, GNAI2, CAMK1, ERI1, ZSCAN16, CIMIP2B, ANKRD53, MTIF3, AL365356.4, PPOX, THAP10,
SS18L2, ACVR2A, SOS1, XPO6, MTF2, SNORD15A, RNF220, AC009902.3, OSBPL9, RERE, YIPF3, ENSG00000267166, GNAL, LINC01234, ZNF440, ENSG00000280139, ELP5, MAOB, CIMIP6, FAM237A, CMTM3, HEXB, ASF1B, MAZ, CELF1,
RASSF4, ENSG00000246250, HSD11B2, TSPYL2, YEATS2, TMEM245, CENPT, DNAJC16, ERLIN2, FLJ30679, FOXL1, KCNK12, ZNF587B, PEMT, TUBA1B, ENSG00000261094, TTLL13, TMEM268, DHRS1, MRPL3, IRF2, LINC02458, PHACTR4, NOL11, SNORC,
IDH3B, ENSG00000265799, CHORDC1, RTTN, TAB3, FCF1, WDR20, CPSF6, ACTR3B, LTAP1, CAMK2G, KBTBD7, CEL, AC009126.1, NXF1, ZFHX2, ENSG00000262660, HTR1A, SCIRT, ART4, TALDO1, FSIP2, CIROP, UBL7, CHD9NB,
RGS5, CEP170B, SLC2A4, AC010761.5, AC007655.1, MTHFD1L, ARLN, USP46, TCFL5, SNX9, ENSG00000215221, MIGA2, AP003306.1, FP565171.1, ZNF286A, NPHS1, HMGCS1, CLYBL, ANO6, DTNB, PPP1R21, ENSG00000267002, ENSG00000277602, ENSG00000262772, RRS1-DT,
ZSWIM1, ISL2, CCDC191, HNRNPH2, RPL13P5, ZNF490, TPPP, TMEM8B, TWNK, SSTR5-AS1, AC010719.1, HIGD2A, KHDRBS1, PLEKHA3, SIRT6, BDH1, RAD50, ENSG00000260281, LOC124902629, BNIP3, AIMP2, GIPR, ENSG00000242507, ATF6, TJP3,
COA1, ENSG00000259699, SCD, ASH2L, ENSG00000237831, MYO3B-AS1, DPY30, ACAP2, HIC2, RASL10B, CNTNAP1, ATP6V0CP3, AC022511.1, KDM7A-DT, ALOX12P2, DDX18, RPL4P6, ARL6IP4, EPAS1, BNIP3L, GGACT, AC005828.4, CFAP43, MUL1, KIAA0513,
NQO2-AS1, NR3C1, NAMPT-AS1, RBM15B, CCT4, TRIM44, FKBP5, WIPF2, MOGAT3, SPOCD1, STX3, IRF2BP2, MTIF2, ENSG00000280057, GAD1, CBLL1, TLCD1, GAS2L1, TBC1D22A, MRPL35, STAG3L3, CALB1, ZNF813, ENSG00000273155, FRS2,
BLMH, MIR4522, GORASP1, PSMC3IP, MFN1, FYCO1, SERPINA12, ARHGAP19-SLIT1, DCUN1D4, CDKL1, HSPE1-MOB4, FTO, RN7SK, ENSG00000237436, ASXL2, ZNF891, MC1R, EEIG1, ENSG00000245750, AGMAT, SCAMP5, HYOU1, OXA1L, TDRD10, SLC28A1,
COMTD1, RASSF7, SNORA50C, ENSG00000218261, ZNF787, PTGES3, NDUFAB1, AC008522.1, RN7SKP130, ENSG00000224579, COPS4, SNRPB, MEX3D, SPAG8, EPOR, KLF16, SLC19A2, MIR1538, KPNA5, TOR1B, SLC71A2, U47924.2, ANKRD11, BLOC1S5, ASCC1,
BAZ1B, LOC124903667, RND3, NOXA1, WDR55, VRTN, UGT2A3, VPS53, MIR3161, MET, SLC25A34, ANG, ENSG00000254678, LSM8, PCSK1, RPL3, BICRA-AS2, BCAR3, LOC124903031, EDC3, ENSG00000203546, ZFP36, STN1, AL033528.2, BTAF1,
LINC00869, CNBD2, UBA7, RAP2A, TEX26-AS2, NPPB, UBE2V2, LOC124904642, ENSG00000120709, CD63, CACNB3, PAQR9, GLOD5, PSMD14-DT, XPO5, GSDMA, TRCR1, LSM11, NHSL3, ANKRD34C-AS1, FKBP3, HDAC4-AS1, A1BG, FLJ38576, COSMOC,
FDFT1, RAD54L, TBCEL, ZNF195, ENSG00000124224, AGGF1, GNPNAT1, VWA5B2, DLX2, C8A, ENSG00000181135, BRMS1, TRPV3, TGFBR2, CCNC, B3GALT6, AC104662.2, MAPDA, PSMB7, ENSG00000271049, HEXA, AC040914.1, RAB1A, RNY1, ERBB2,
ENSG00000262633, CDC6, TRPV2, EFNB1, SNRNP25, PLAT, FBXO36, LOC101929270, ITGA7, NAMPT, UBE2B, HNF4A-AS1, PPM1J, FANCE, AHDC1, MIR3178, PMF1-BGLAP, HAUS6, DDX55, CHRNB2, IQCE, ZFP36L2, OAF, TMEM150A, DCPH1,
RANBP9, GATAD1, AC103724.3, CEBPB, ENSG00000233098, ZNF579, HOXC10, DDX47, AL138762.1, RBBP4, USP42, BLVRA, EP400P1, FAM3B, ADAM10, AC005696.1, MAMSTR, RNF141, TBC1D5, ENSG00000272298, FGA, ENSG00000272524, KHDRBS3, AVIL, DCUN1D3,
LINC00112, ST6GALNAC6, AC073257.1, BAHCC1, ZNF547, COX7A2, UBA1, BAP1, RGMB, FCMR, PDZK1, TPI1P2, TEX38, FOXQ1, PIGO, ZMAT1, KHK, ESYT3, IPO4, MCUB, GGT7, YWHAB, DEDD2, RPRD1B, OLFM2,
ADPGK, SERPINB6, COPS2, ABHD6, LLPH-DT, HOXC9, TXNDC17, RB1CC1, DCTN6-DT, BMPR2, PRPF38A, SH2D4A, SUPT20H, ENSG00000253882, FABP3, RAB11FIP3, AC118658.1, ZNF609, METTL2A, LMNA, EME2, H3C12, MOB3B, CDKL4, AL353801.3,
MIR4309, SNAPC3, VARS1, FXYD2, DCAF6, DBI, AC118754.2, ENSG00000270562, HPX, BPIFB1, BLOC1S6, NCKAP5L, FBF1, TP53INP2, TAFA2, CHD8, HNRNPLL, AL928921.1, CCDC144NL, OGFOD2, ATG16L2, USPL1, DIABLO, ADD1, DIP2C,
ENSG00000253477, KRTDAP, SMCO4, HELQ, ATAD2, ATP13A2, ENTREP3, MARCHF2, SLC7A6, ENSG00000235214, AL356310.1, RTL8C, MIR638, ENSG00000262583, BRIP1, CACNA1D, RHOF, ENSG00000257839, ACTG1, GFM1, RPL13A, RPL26P28, PDE8A, LTN1, NFE2L2,
TTC33, AL354861.3, RN7SKP175, LOC100652758, LINC02532, TMEM212, DKK2, PRKAG1, PNLIPRP2, ENSG00000228782, ITM2C, MCPH1-DT, LOC105372295, INTS10, SMIM14, SPTB, ARFGEF2, ABR, ENSG00000234688, RNF139-DT, OSTF1, NAALADL1, ARHGAP24, BARHL1, AFG1L,
GGCX, CFAP126, TMEM175, ENSG00000272259, ARV1, YAF2, ENSG00000271443, AL390719.2, MPST, ZMIZ1, ENSG00000272721, FUNDC1, ZNF782, ITIH4, ENSG00000140650, PPM1N, SSRP1, EEPD1, PCED1A, ZC3H11A, DNAJC8, TDRP, ORC3, MCF2L, ENSG00000263748,
SLC22A16, GRHPR, MIR759, ITGA2B, CKS1B, LINC00620, NABP2, KRTAP5-AS1, AC010997.5, KANK1, LINC02028, BTBD10, PLEKHJ1, LINC01767, ENSG00000252192, ZNF653, HMGXB4, DENND2B, PAQR9-AS1, TBP, SIDT2, TMEM68, POMGNT1, CHCT1, ENSG00000255254,
SCG3, BICRA, TGS1, USP24, SMARCAL1, GZF1, GPR107, SYT1, RPL7P44, MYO9B, ZMYM2, AL161937.1, METTL8, CENPQ, CCT5, CWF19L1, SEC13, TIMP1, ABI2, SYN3, LINC02068, VAT1, IPO9-AS1, FOS, AL023881.1,
ENSG00000260420, AL109945.1, VTN, ENSG00000224916, CTPS2, CCDC57, CALR3, POLR2D, KPNA6, SRRM1, ENSG00000178882, NCEH1, SGSM2, SLC41A3, MICA, RNU5D-1, UGT2B10, GPBP1L1, GPSM3, ATXN2L, RBMS3-AS3, KIF12, SNHG11, RMC1, LPAR6,
SRARP, DAAM1, PPP4R3B-DT, NIPSNAP2, TMT1A, RPLP0, TGDS, ACSL3, TCHP, ENSG00000236617, STK11, OSBPL8, SLC35E2B, PPP2R1B, IRF2-DT, PIGV, RALGPS1, SSUH2, TFF3, ENSG00000273340, GRIFIN, TSNARE1, ENSG00000250362, DPY19L4, TMTC2,
Z93930.2, KCNAB2, RAB3GAP2, ARHGAP40, MIR4505, MYO19, AC026471.4, LARP1, AC131235.3, ZNF394, SLC49A3, MCRIP2, ATP6V1A, NHLRC4, CLDN23, ZNF629, AL132712.1, ZNF333, SORL1-AS1, SNORD118, CPE, KLHL17, FAM107B, CRYGS, SFRP4,
ENSG00000164053, ZNF529-AS1, BCL2L14, ETHE1, SEMA4B, LOC101929698, HEG1, MTCO3P12, RNF34, RPL34P29, UNC119, AC254629.1, MAPKBP1, PEX5L, PEX11G, RNU1-1, TTC39C, GTPBP4, SNX1, MINDY1, NAA20, ZDHHC9, BROX, NCOR2, CCN1,
EIF4G1, CEP104, ENSG00000272645, KLHL2, CLDN14, CCDC88A, NT5M, MRPS33, HRC, CORO1A, TAF3, FZD4, LRRC8C, OSMR, CD300LG, OXSR1, DLX2-DT, PLPP6, TTLL11, SURF2, ENSG00000237655, ATF7IP, IFTAP, ATG14, UIMC1,
LOC105369167, DNAJC2, AC004233.2, AL392046.1, METTL16, LINC01149, UPF3A, AC026202.2, LACTB2-AS1, SLX4IP, FHL3, STK33, DNM1P46, ENSG00000244668, METTL9, RND1, FPGS, MBNL2, AC022509.4, CCNJ, PMS2P3, FCGR2A, AC079336.1, ENSG00000269095, ENSG00000230021,
CABP1, ENSG00000256028, TBX15, SYMPK, ETF1, FITM1, ENSG00000260101, SMIM30, SSNA1, SETD6, TAF4, HK2, AC099541.1, GPN3, HNRNPA0, ELP1, ENSG00000233081, AGXT, NADK2, TMX3, SNX10, PRMT5-DT, ENSG00000260608, EMBP1, GATD3,
EMC1, ARMCX5, IMPA1, CCDC142, CPLX2, CASTOR2, MACROH2A2, BCL2L2-PABPN1, NKX2-1, EFL1, ZFYVE19, LBHD1, ENSG00000271430, RANBP1, CDK3, ARSB, MIR429, ZNF644, PLPPR1, EMX1, NECAB3, MIR548H2, ENSG00000168746, TYSND1, LINC01293,
PLXDC1, ENSG00000272523, LCN8, RAB35-AS1, SPNS1, TLNRD1, SNHG17, GEMIN8, POLE, PITPNM3, AP005120.1, ENSG00000257327, BFSP1, TRIM28, DNLZ, ENSG00000265758, ENSG00000256407, PPP1R12B, MZT1, LOC127814295, KYNU, NDRG3, ENSG00000233825, MTDH, AL162591.2,
SPRYD3, SPATA1, SIMC1, WASHC2A, ADAM15, SLC20A2, SNRPF-DT, SNX14, NLE1, VPS36, RNF11, HBZP1, CSNK2A1, GTF2IP12, LOC101929408, AC005540.1, ENSG00000215154, AC005332.4, SDHAP1, ENSG00000232946, FIZ1, AL353708.1, SURF1, AL356652.1, QTRT1,
CENPH, ENSG00000255968, AQP7, FIBP, VLDLR-AS1, UBALD2, MYO15A, BTK, MNAT1, PSMB1, TMEM177, SPON2, CASC9, GTF2IP4, ENSG00000223716, APOC2, LINC01399, AP001178.1, SLC25A16, GFI1B, ENSG00000260213, LIAS, RESP18, Z82244.1, NAGPA-AS1,
ENSG00000267385, CHRNA4, SHLD3, ATP6V0E2, AXIN2, GXYLT1, SLC2A1, CCNI, REXO1, RSPH10B, AL844908.2, NDUFS4, GPATCH3, PAFAH2, GSX1, CFLAR-AS1, RBM15, CCDC134, AL157371.1, HSD17B4, ENSG00000277599, LASP1, ENSG00000270316, POLR2J4, SLC20A1,
MVP, CAPN10, ZNF350, AL731577.2, STX18, SLC11A2, SRCIN1, ENSG00000228616, DHRS2, IRF1, CIITA, KLHDC4, POM121L2, CTDP1-DT, RAB18, UBE3A, H2BC17, DHFR2, ENSG00000279886, DHRS12, FAIM, MRPS28, HMGCL, ENSG00000226242, GNPTG,
MRPL41, LINC02274, ENSG00000261427, E2F6, ENSG00000216560, ENSG00000230084, ASB6, DENND6B, RESF1, GIPC2, MYL5, COPA, PLSCR4, XPO1, ENSG00000133961, SLC45A4, AC023302.1, ACOT7, BCKDK, ACADS, SLC25A45, ENSG00000272916, LINC00222, ENSG00000256825, PRR15,
RRBP1, DMGDH, POLG-DT, RGPD8, ARVCF, TMEM218, SUGP2, CLDN1, FCGRT, TMEM191C, COX6C, SFPQ, ORM2, PTPN11, SIRT4, HNRNPD, CATIP, FSD1, CCDC102B, FAM117A, ENSG00000279322, LOC284788, ENSG00000279692, CAPS2, PRLR,
MIR149, ENSG00000280050, APOOL, ACBD7, DENND2D, MOK, SAR1A, FKBP10, AC007637.1, ALOXE3, YARS1, SSR2, P2RX6, SASS6, TRIM24, SNRPF, ZNF778-DT, RHOB, NR1I3, AP001062.2, RNVU1-28, SUN3, LINC03009, EMC8, ENSG00000260782,
WDR24, GRK3, SARDH, NOL4L, DDX21, ITFG2-AS1, XAB2, AP004609.1, NDUFB3, ENSG00000152926, MSX1, ENSG00000236591, ESYT1, TMBIM1, TRBV14, PHYH, PHF11, GLRX3, ENSG00000274760, RANBP2, ENSG00000267750, ATP6V1G2, AC064836.3, ADCY7, MAP1LC3B,
WDR35-DT, APMAP, MFHAS1, NUP188, H4C12, CSAD, CYP17A1, KANSL2, OCRL, NAPB, PHLDB1, SLC29A1, SLX4, SLC6A4, STKLD1, GOLGA8A, CYP3A43, DCTD, AC068724.1, PPIP5K2, BBLN, POLR3H, ENSG00000253330, SUCLA2-AS1, PCOLCE,
LACTB, ACTR3C, IGFL4, LAMTOR5-AS1, MIGA1, ACIN1, NEMP2, NMRK1, POLDIP3, ENSG00000234509, ENSG00000259467, TGFBR3, PIGQ, AL139035.1, SEMA6A-AS1, ENSG00000229155, FBL, ZNF594, ZSCAN2, KBTBD2, ERV3-1, RNF213-AS1, ZMYM4, IER3, SLC33A1,
PTPRN, ACADM, TOMM6, MATCAP1, ZNF554, CLCN7, NINJ1, PARGP1, UGT2B11-AS1, GTF3C5, ENPP3, AC009133.2, GLTPD2, TBC1D17, LAP3, OPA1, ENSG00000257767, PCDHB10, ZNF620, EEF1AKMT2, ENSG00000257135, HELB, CATSPER2P1, DNER, PXMP2,
CNTNAP5, INCA1, LATS1, SDR42E2, SIPA1L3, PPP1R35, PCNX4-DT, PIEZO1, SYNJ2, SLC35C1, PAFAH1B1, PIGL, YPEL2, ACTR3, CCNH, C16orf95-DT, RFXANK, SHCBP1, CEP170, PLK3, CCNY, USP7, ENSG00000227482, H3-3B, HIPK1,
AC084018.2, CUEDC2, AL031848.1, SLC17A6, SLC25A51, CNPY4, SUPT4H1, COMMD5, ENSG00000248275, PMF1, SLC33A2, CIB4, CRIPTO, KDF1, CNTRL, GPNMB, C10orf88, CLDN15, AC063962.1, SOWAHB, OBSCN-AS1, DDX39B-AS1, AL499627.1, MARCHF7, ATP6V1B2,
NBPF11, APLP2, ZNF781, TEAD4, NME6, ENSG00000220139, XYLB, DDIT4-AS1, NMNAT3, PNPLA7, PDZD9, AHI1-DT, HMGXB3, RSPH3, ENSG00000249740, DHCR7-DT, SUDS3, AC008667.4, PLK1, WWC2, DLGAP4, HADHB, MIPEP, RAP2C, CDC42,
VGF, QDPR, RNU5E-6P, RNF207, SCLY, AC004771.3, XRCC2, MYOM3, C11orf52, ARL1, ENSG00000213946, ARID5B, AC002470.1, RTN4, RPS6KA3, GPX3, DNAJA2-DT, SAXO1, PPARA, HSDL2, HOOK1, SH3GL1, WNT2B, LRRC1, GPT,
P4HA1, LAS1L, ENSG00000240216, HSH2D, PPP1R26, ENSG00000253047, DCP1A, TRPM4, ARF6, ENSG00000275646, AL356488.2, DONSON, TMEM144, IFRD2, RAB8A, FNTA, ENSG00000262099, MYC, ZNF581, SOX9, RNU6-821P, MNT, EIF4B, AIRIM, GHET1,
CFLAR, CALM1, NECTIN2, USP8, TMUB1, GARS1, RPS19BP1, RPS28, YME1L1, FAM222A-AS1, FTCDNL1, MFNG, PKIG, NCAPG, CHKB-DT, TCEA1, VESTAR, CORO7, ANKRD65, PCBP2, TMEM214, CLN6, DIXDC1, TMEM102, POP4,
MGAT5, IGDCC3, ENSG00000259349, VHL, APAF1, UPP2-IT1, TTC39A, ENSG00000262728, AC010335.1, ERMAP, ENSG00000277524, INTS9, OSER1, LINC00929, YPEL3-DT, MBD6, LOC642474, CRYGC, AC116025.2, BCL2L13, NCBP3, VPS33B, GPR17, LAMTOR5, MAB21L4,
NCBP2AS2, NCAPD3, MRPL48, MTTP, SEZ6, AL359878.1, FIRRM, ENSG00000238344, AC011462.2, PTPMT1, CDK5RAP2, AADAT, HSPA5, ENSG00000179362, ENSG00000247570, AL358613.2, TRMT1L, LINC02029, KBTBD6-DT, CBX4, RLIM, RMDN3, SSC4D, AC008738.6, AL451085.1,
FASTKD5, FBXL19, EIF1B, PTK2, FILIP1L, AC105137.2, SEC62, TCIRG1, LRRC46, CPED1, AP001432.1, ENSG00000249540, SENP8, FKTN, C1QTNF1, LOXL4, RPS7, MARCHF4, ENSG00000267174, RPSA, SLC23A1, RNU6-883P, TRAPPC8, AC005606.2, TMPRSS9,
IGLV6-57, RELL1, ENSG00000253549, SEZ6L2, CPD, OTUD3, STYK1, ZNF20, ANP32B, ZNF775-AS1, MIR5091, DR1, RPF2, DHX15, LARP4, SPPL2A, FGFR4, APOBEC3G, SLC18B1, CGN, NDOR1, ACLY, LRPPRC, PTBP3, EIF2B3,
ENSG00000223768, SRCAP, PAQR4, STYXL1, INTS5, FO704657.1, AC008443.4, GATM, LOC105377134, IPO7, F13B, MIB1, ZNF74, ENSG00000225506, MPC2, GNA14-AS1, AC025370.1, DUS1L, CCNF, TLR10, ZNF805, SMOC1, NOMO3, AC084864.1, THADA,
MT1G, NKRF, AL355870.1, SMYD5, RAB14, AC114956.3, ENSG00000260285, EIF3M, TRMT13, MIR4421, KAT7, RBKS, KAT5, WBP1, PDIA6, LINC01124, STK25, ENSG00000283590, LINC01276, ZNF773, FLJ33534, SRP72, ENSG00000256007, VIRMA, TAF11,
ANKRD36B, AC090527.3, GSEC, TMED4, AP001453.1, PRPF3, ELL, ENSG00000226944, PRICKLE1, SNRPD3, LRRC36, APOC3, TSNAX-DT, ZNF17, CBLN3, SPIN4, MBP, CEP78, CFAP69, ASNSD1, NEXN, GBA1, LINC00160, ENSG00000260430, ID1,
ENSG00000266302, MLST8, LINC00857, AC110285.6, ARRDC2, DTWD1, EGLN2, MIR4664, AC051619.6, AC100791.1, SPATA41, CHDH, PYCR1, DRD3, ENSG00000275395, KLHL38, AL450468.2, NACA, CCT7, PRDM10, GBX2-AS1, AL590714.1, SLC35A1, CHERP, ENSG00000280362,
CCDC117, NPLOC4, AP1AR, VPS50, KLHL20, ENSG00000268230, AKAP11, HOMEZ, ORAI1, ZNF606, ENSG00000242136, MAGI2-AS3, TBPL1, CCDC66, TTC14, FOXP1, SULT1A2, MAPK11, AL627171.1, CMTM4, AC242426.2, FAM241A, MIS18A-AS1, INTS11, GAPDH,
ENSG00000256372, SHOC1, ARHGEF12, ZNF529, SLC35B4, AC011586.1, NOS2, PDE9A, RNF115, TSLIG3B, SMG1, EMC1-AS1, CTSH, RDH14, RAB11FIP2, EXOSC9, AC015849.2, SLC36A1, ACTL6B, CAMTA1, SLC25A3, SSBP4, ENSG00000247324, SORBS2, EIF3G,
TBL1X, AC134772.1, AC006449.6, TCOF1, SPACA9, MSL1, IPO13, TMEM181, MIR34AHG, ENSG00000223508, RNU5E-4P, ENSG00000267084, ZFPL1, SLC29A3, RABGGTB, ENSG00000254233, AL390195.1, ENSG00000280028, LINC01962, CHKB, PCNX1, SLBP, TMPRSS3, STEAP1, DTL,
CYBC1, ENSG00000240992, SMIM29, RNF216, RBAK-RBAKDN, C2CD5, TBCD, ENSG00000244167, REPS1, THG1L, PHKA2, AL512288.1, CEP63, POTEF, LOC101927702, SPTSSA, ATOSB, ENSG00000248884, FAAP24, ENSG00000281162, TRIAP1, ZBBX, C1QBP, SMU1, POLR2H,
RNU6-1309P, CENPS-CORT, METTL6, SEC16A, TMEM126A, TEDC1, MIR5093, HTR5A, FLVCR1, CLEC16A, INPP5K, KBTBD4, LINC00574, DNAJA2, CETN3-AS1, ENSG00000259867, C12orf57, TACC1, HERPUD2-AS1, SIRT2, CASP2, TIMM50, AC021594.2, KIAA0232, AKAP17A,
THBS4-AS1, LRRC47, BNIP1, SCOC, SCAT8, ARIH2, ENSG00000064489, ZNF827, WDR25, MINDY3, ENSG00000282996, MTHFD2, ZBED11, CLDN16, LATS2, AL133396.2, ATP9B, PDE4C, RNY1P11, SETDB1, FGF18, ENSG00000254554, MBLAC1, CYB5R4, ETNK1-DT,
C6orf89, ENSG00000239899, B4GAT1, PKP3, RNU6-323P, PAPLN, NBEAL1, NFIB, SGK1, FBXO48, CNNM4, PECAM1, AP2M1, MEPCE, RHOJ, DSP-AS1, UFC1, CDKN3, CREBRF, MED13, CIAPIN1, AC002310.4, DCHS2, PIP4K2B, OBSCN,
BMPR1A, ENSG00000261002, PCK2, MTG1, SCAND1, SGTA, GNAS, GID4, RTEL1-TNFRSF6B, AMACR, ENSG00000233929, ENSG00000259088, LPCAT3, MED9, FASTKD4, TPM4, DIP2B, BKGD, LDHD, H1-0, MORF4L2, DBF4B, NRIP1, MAIP1, TPH2,
BRD9, ZCCHC4, SEC24A, ENSG00000196605, RNF14, ATP6V1G2-DDX39B, RPS4X, ARHGEF1, HSP90AA1, DNAJB13, AL121906.1, VEZF1, MVK, TRAPPC10, KCNG3, ANKRD17, ENSG00000242073, RFC4, HEXIM2-AS2, ATP5ME, CCND3, ZC3H7B, CFAP74, CACNA1G-AS1, ZNF526,
ZNF875, AL023803.3, KAT8, FAM169A, KRR1, VEGFB, AC091053.2, ENSG00000221990, LINC01285, PPP2R5B, ATF7, UQCRQ, ENSG00000229582, DMAC2, AC009133.4, MIR4435-2HG, XPO4, WIPI1, RPL18A, SLC37A4, DALRD3, THPO, AURKA, NOP10, GCLC,
KLHL21, ENSG00000272663, CLASP2, VWCE, TIMM10, TMEM263-DT, LAMC3, ZNF251, LRRC4C, RAMP1, HCFC1R1, AEBP2, KIDINS220, TMEM64, KIAA1671, LINC03143, LOX, CEP290, RBMS1, LOC124903387, WDR46, USP30, RPS27, GNE, COPB1,
ABCB9, TAF1B, ATN1, TMCO4, ENSG00000237193, FHL1P1, PIM1, FBXL17, LARGE1, SLC7A7, ENSG00000277830, UBE2I, USP32, PBLD, MTSS2, ZNF30, AC135050.5, LOC124903629, GFAP, DHRS4L2, SPEF2, VSIG10, AP2A2, MYO1C, KRAS,
ENSG00000238132, RFK, ENSG00000249262, TRAPPC6B, MIR3195, MICAL3, ENSG00000197912, FBXL5, SMG6, HYAL2, COA6, PXDC1, KCNH6, AP003128.1, SULT6B1, CCDC126, SDE2, NBPF19, SYT5, GRAMD2B, ASIC3, FABP1, SNX30-DT, CCNL1, MBD2,
TSPAN7, PC, PSMB9, FRG1, RPL34-DT, NOMO2, ENSG00000283352, TRMT10C, KIF21B, NRN1L, FRG1-DT, LRRIQ3, NFIA, SAR1B, EPHB4, LOC107986494, SDC1, ENSG00000264545, HCN1, TWF2-DT, SENP3, EPS15, CSF3, CP, CERS6,
AIDA, SLC25A24, CLDN6, TXNDC15, GET3, ENSG00000234233, BCL3, IQANK1, STYX, SLC35E1, SH2B3, SLC2A3, MYH9, SOX5, ATP13A3, PTAR1, RNU6-927P, DUSP28, DCLRE1B, AC012506.2, ARHGAP45, GGA3, AP5Z1, MRPL33, ZNF799,
MACROH2A1, VARS2, PRR5-ARHGAP8, CRIM1-DT, ENSG00000271855, SPG11, FAM20C, TERF2, ZNF271P, ZNF593, RHOD, STAM2, KRT8, RAD9A, KIF14, RNU6-1025P, LUCAT1, BIN1, MIR4727, DNPH1, HPRT1, PIWIL2, CCDC186, HIBCH, PRMT1,
ALG1L1P, FALEC, MIR7-3HG, SLC22A10, SCAP, ENSG00000270299, ZFYVE26, GLA, ATOSA, PCNX4, ZNF385C, ENSG00000253695, RP9P, SAMD14, DNAH2, TRIM52, ZNF225-AS1, ENSG00000259164, CDK18, DUSP1, UBAP1, USP2-AS1, NRAS, ENSG00000158169, MTMR14,
ZC3H18, LY6S-AS1, SPACA6, GFM2, ZSCAN30, CCDC92, AC016722.3, NDUFAF5, PATL1-DT, RNASE4, RRAGA, ENSG00000226314, YWHAEP7, ZBED8L, PI4KAP2, WDR70, CUX1, RN7SL688P, MSANTD2, ABCF2, TNRC6B, ORMDL3, MIA3, SLC11A1, NME4,
RAB31, RNASEH1-DT, FAH, TMIGD3, AC016257.1, CDAN1, GLYR1, ENSG00000256969, ENSG00000255104, METTL23, COIL, APOC1, PPM1G, IFT56, ENSG00000250770, SNX25, LINC00616, APBB2, PRELID3B, SLC7A11, ENSG00000279259, DCC, SARS2, NBPF9, LOC101928565,
AC005586.2, GGNBP2, SORT1, AC008686.1, TRAIP, YLPM1, MAP2K4, SOX13, GEMIN2, ZSCAN22, SLC27A2, SMAD4, GTF2F2, ENSG00000228933, LAMA1, ACTR6, ENSG00000237888, ENSG00000272662, EEA1, RNF20, SLC22A7, SLC44A1, SH3KBP1, ENSG00000243583, IDH2,
IL17RD, B3GLCT, PIDD1, CTDSP2, ROM1, ISYNA1, HHATL, HES1, NOC4L, ENSG00000260526, UBB, SNORA26, MIR3976HG, CENPU, GINM1, LINC01038, RNF144B, SMIM35, RPL23AP21, R3HCC1L, MARK4, TECPR1, KCNH1, TRCG1P, ENSG00000259687,
KIAA0586, TAF10, TYW5, VPS39, LOC124901355, TM4SF4, ARHGEF17-AS1, RMRP, PHF19, ZNF395, SVIL, CCNDBP1, TTC27, FAM21EP, SNORD60, FRA10AC1, SNX18, WDR45, SLC2A14, NDUFC1, HCG25, PSMA1, SNHG12, SOX2-OT, NAT9,
CCAR1, RNF145, MCMBP, LINC01359, OTUD6B, HS3ST3B1, PHB1, EXD2, ENSG00000279446, AKR1C2, GTPBP1, ENSG00000263934, HSD17B7P2, LINC02410, NRIP3, IBA57, SLC38A7, AC087289.5, ZSWIM4, ENSG00000238123, USP34-DT, CFAP410, PTMA, HS1BP3-IT1, MIR300,
JAG1, CHP1, CFI, FUOM, ENSG00000111850, AC015813.1, ENSG00000235944, CSTF3-DT, LINC02897, BBX, MC3R, ATP10D, SLCO2B1, TMEM87A, Z82214.1, PKD2, RNU12, OSTM1, TRPC4AP, KIF22, GCNT2, RPL23AP82, ARHGAP23, RCAN1, TESK1,
AC016738.1, FARP1, LRRC8E, RNF10, HNRNPA2B1, STXBP4, DOK4, MAPK1IP1L, ENSG00000220347, YIPF7, ATF3, NAB2, NUDC, RNU4-1, PPP1R3D, FBXO44, NBPF12, SUSD1, AC064807.3, HSF4, PAOX, DPH1, EPRS1, U2SURP-AS1, DYNC2H1,
RBPJ, CSRNP2, ALG3, CLPP, AC005618.1, DSTYK, ELF2, PPAN-P2RY11, SAMD4A, TFPI, SYNM, LINC02482, RNF103-CHMP3, SREBF1, ENSG00000261717, ENSG00000266913, BBC3, CENPW, DNTTIP1, ZNF556, ASGR2, FGD4, ENSG00000277611, PLSCR1, FZD5,
MIR5003, ZNF843, RNU2-17P, HSPA1L, ENSG00000279283, ZC3H7A, RBM34, SPEG, AGPAT1, AGPS-DT, DNAAF11, LOC101928450, TUBA4A, S1PR5, FMNL1, TPRKB, NAPA, ABI1, FLOT1, XPC, NIBAN2, SORBS3, LONP1, ENSG00000259424, RABEP1,
ENSG00000273345, RHOT2, SEC14L1, RGMB-AS1, GABRE, AGRN, VOPP1, ENSG00000264488, RASGRF2, SMOX, KLRG1, RUSF1-DT, DISC1, TTC19, ENSG00000283563, FEM1B, PIGK, RAB30-DT, MIR449C, SAAL1, NKIRAS1, ENSG00000119812, ENSG00000251685, PRAG1, AC090912.1,
ARSF, METTL25, SEC1P, CHAMP1, ENSG00000280302, VPS51, POLR3E, ATAD3A, SCO1, ENSG00000237854, JMY, ANKRD13A, ENSG00000229906, TP53, AL160035.1, BORCS7, CA2, AC005920.1, GPR160, TRA2B, TIMP3, ATP11A, LEO1, LRIG2, TRMT61B,
NUTM2A-AS1, HNRNPF, JMJD4, AC022146.2, ZNF638, CIMIP2C, AAR2, AC074032.1, NDUFAF7, MIR1302-3, YY1, SCN2A, BCL9L, ENSG00000269749, FNDC3A, HAX1, INHA, AC092941.2, PPP4C, LITAFD, RNU7-27P, TNFSF4, ENSG00000230695, MIR4453HG, MAGOH-DT,
LIN54, SMIM2-AS1, POU2AF1, CIC, EPS8L2, UQCRH, ACBD4, FSCN1, SLC25A13, RNF40, UBQLN4, CCDC25, ANKMY1, RAI1, PRDX2, MMEL1-AS1, RPSAP31, ENSG00000254854, AKAP9, SYT17, MKLN1, RNPEPL1, CWC22, ENSG00000228043, PER1,
SDK2, CCNA2, U2SURP, LINC02159, RALY, SERPINA7, APOBEC3B, ENSG00000254732, ENSG00000261574, GLB1L, NCAPD2P1, LEMD3, KATNBL1, CSTF1, LOC124904634, TTC21B, UBL5, SLC4A5, STK16, ENSG00000225640, KAZALD1, PXYLP1, ARMC5, PRKCG, ENSG00000250299,
GAMT, MAB21L3, SH2D3C, RRN3, TIMM23, AL360012.1, GSTO1, UVRAG, TAT-AS1, U2AF2, NUDT3, ENSG00000236807, TAF1D, P2RX4, ZFPM1, HSD17B1-AS1, SMG1P3, PDHB, FBXO27, BSX, ZFP82, CCDC170, PRKG1-AS1, ETFDH, ECH1,
HP1BP3, RFFL, AC083880.1, ANKRD20A5P, ENSG00000261485, REXO4, UQCC6, TRUB2, UNKL, LINC02210, TDP2, LINC02481, TRMT1, CCDC85A, ENSG00000274605, AC051619.8, NFATC4, NEMF, ATG9A, TNFAIP8, ENSG00000267676, MFGE8, C11orf24, ENSG00000255921, LOC124904613,
RN7SL3, YDJC, CRYZL2P, GDI1, ENSG00000253552, MSI2-AS1, AC007993.2, ENSG00000255508, RCOR2, AK2, PGAM5, ENSG00000230530, SCARNA17, SLC25A47, ENSG00000231856, PDIK1L, ALG10B, LOC105373974, ATIC, SPOP, AC093732.1, LHFPL5, TMEM37, EEF1A1P23, JADE1,
ENSG00000233058, RPL23A, MMP15, ABCC11, RPS10, ENSG00000277112, SULT2A1, GNB5, COPS7B, CCDC59, TUBA1C, CLNS1A, APOH, ZBTB10, CCDC107, PNCK, ENSG00000227036, ARHGAP31-AS1, ENSG00000184414, L3MBTL1, AC002128.2, PKLR, SLC38A6, ENSG00000241146, KRI1,
ZNF658, PDCD2L, KIF21A, FLYWCH2, CRYZL2P-SEC16B, FAM43A, AP003119.3, CDC37L1, PFKFB3-AS1, FAM135B, EFR3A, ACYP2, SEC22B, DENND4B, AKAP10, AMH, ACADVL, OTOP2, DENND4A, LCMT1-AS1, ANKZF1, SYN1, AC093904.1, DLGAP4-AS1, UBXN1,
MRFAP1, LINC02777, SAT1-DT, ITPR1, NR2F2, PSMB8, SVBP, TP53INP1, RUFY1, SNX11, EIF5B, EDEM2, BOLA3-DT, DNMT1, MYD88, TIGD1, CENPC, TFE3, VWC2L, ARHGEF2, RMND1, FOXN3-AS1, GLUL, RN7SKP193, TRAPPC12,
SYT14, PCYT2, RPL12, CCDC92B, METTL15, NDUFB7, SCTR-AS1, ENSG00000198106, TSPAN3, CYP17A1-AS1, AKT2, EML3, FAM120B, TMEM234, IQCH-AS1, GNA12, RNF122, IYD, MSI2, TNPO2, ETNK1, SMYD4, NID1, NAPG, FTCD,
VTA1, AC084082.1, ITGB2, SOCS5, MALSU1, ANKRD54, AP2B1, NKD1, KIFC2, NGEF, ENSG00000278953, RNASEH1, PPIAP68, HDAC7, MIR618, AFTPH, TEAD3, PBRM1, PIK3R1, MGRN1, SMG1P5, SNX10-AS1, GAS1RR, ZMYM5, DUSP10,
AC011374.1, CCDC125, OLFM1, TMEM123, ENSG00000257800, CEP76, ZPLD2P, STXBP1, ZNF575, MRPS17, AEN, LINC01831, LINC03051, C19orf12, TMEM39B, RNY4P10, EPC1-AS1, DBNDD2, NECTIN3, CD80, ENSG00000283263, MITD1, SKOR1-AS1, ENSG00000233766, AHI1,
MED12L, GPATCH2L, IRAG1-AS1, PTPRM, SNHG33, ENSG00000268133, POT1, ZNF14, AC006064.1, SASH1, SARM1, EFEMP2, EWSR1, KRTAP3-1, AC073263.2, LDAH, CAAP1, ENSG00000214265, METTL18, NR1D1, CDRT15P3, CHCHD1, SNRPE, ENSG00000273189, ENSG00000248461,
EXOSC8P1, FPGT, USP22, MYO1B, RPUSD2, ENSG00000259235, VSNL1, ENSG00000249240, SLC6A6, MIA2, SRRD, ENSG00000250222, CEMP1, RNU6-237P, MAP3K7, GTF2I, AC008438.2, THAP6, EXOSC5, CREM, MYEOV, ENSG00000248161, MRPL40, TEDC2, SKIC8,
SCG2, TTI1, TANK, ZNF398, SCARNA2, APPBP2, PYY, AC024267.6, EMG1, RBM5, AL139246.4, CLIP1, CREB3, GLYATL1-AS1, UBAC2-AS1, POLDIP2, AP4E1, EPS8L3, TRIM11, SH2B1, FN3KRP, CISH, TRIM41, HPS4, SPCS1,
TMED2, USH1G, AL513320.1, ENSG00000258311, SMIM12, AAAS, PRMT5, FERMT1, CRAT, ENSG00000227790, PACRGL, ACOX3, TEX14, RFC5, SUV39H2, UBE4A, AC008750.5, THUMPD1, HERPUD1, FAM86FP, AGPS, LOC100506405, RFC2, ENSG00000272273, KRIT1
